Organism: Mus musculus
Source: Rat Genome Database disease ontology annotations
Evidence codes: IMP mutant phenotype; ISO sequence orthology

Genes annotated directly (3):
- Ager (advanced glycosylation end product-specific receptor): IMP PMID:18208974
- Srsf6 (serine and arginine-rich splicing factor 6): ISO PMID:24440982
- Stat3 (signal transducer and activator of transcription 3): IMP PMID:23870655

Disease: Epidermal Hyperplasia
An increase in the number of cells in the epidermis without tumor formation.
Identifier: DOID:9006285
Parent terms: is a Hyperplasia
